Organism: Homo sapiens
Source: ChEA3 tissue library, muscle
Content: genes co-expressed with the factor in samples of this tissue

Co-expressed genes (300):
KRABD4, AC021016.7, RP11-401L13.4, ZNF136, RPL10P3, RPL6P25, RP11-254B13.4, RP11-435F13.2, RP11-791G16.2, TTC5, CTD-2192J16.15, RPL7P50, EEF1A1P28, CTC-484M2.1, RHBDL2, DYNC2LI1, FTH1P11, FSAF1, ZMYM6, ZNF836, RPL7P13, RPL9P18, RPL7P15, RPL7P38, RPL7P47,
EEF1GP4, CATSPER2P1, RPS7P4, RP11-262D11.2, ZNF630, ZNF880, C8orf44, ZNF277, RP11-209A2.1, ZNF2, SCFD1, RPL5P17, RP3-417G15.1, ZNF570, CYP20A1, ZNF563, FTH1P3, FAM204A, ZNF90P1, NBR2, RP11-864G5.1, C2orf80, CHURC1-FNTB, RPL35P5, FTH1P23,
RPS5P3, RP11-55K22.2, RPL7P25, SPICE1, RPL9P32, RIOK2, RPS6P25, RP11-310N16.1, RP11-355O1.7, RP5-1056L3.3, TMSB4XP4, RP4-597J3.1, RPL23AP11, RP5-961K14.2, RPS11P5, EEF1A1P42, FANCD2OS, RP13-824C8.2, ZFP37, TVP23C, CTD-2290C23.1, TSLIG2, RP11-299L17.1, RPL13P6, RPL5P11,
AC012454.4, FUT6, RP11-382D8.5, RPL10P15, RP11-208P4.1, RPL10P1, RPS7P15, USP9YP17, RPL23AP61, RP11-423E7.1, FTH1P4, VDAC1P7, HDAC8, CTC-487M23.8, RP11-270M14.1, NPM1P34, TRNT1, MTND3P3, METTL6, RP11-367G18.2, GALK2, RPL13AP6, RP11-266I3.1, ZNF35, NEK1,
RP11-685B14.1, GAPDHP23, FGFR1OP2P1, FBXO36, ZNF626, FAM74A4, VDAC1P6, RBMY2YP, KRTAP9-3, KRTAP22-1, RP11-774G5.1, HLA-DQB3, ATP5F1CP1, CTD-2194F4.2, SH3YL1, RP3-380C13.2, RRN3P1, CDY15P, TSLIG1, CTC-457E21.7, RP11-168J5.2, RP11-473E1.1, RP11-309P22.1, ELOCP5, RBMY1KP,
RSRC1, RP11-395E19.5, CCDC186, RP11-548K12.11, RP11-1292F20.1, FTH1P12, MTCO1P56, KSR1P1, RP11-586K12.7, PPIAP17, RP11-448N11.3, RP5-1021I20.7, ZMYM5, AC136352.1, AC023274.4, GU182338.2, DEFB112, RP1-91N13.1, TOMM22P1, RPL39P31, IGLV3-17, GU182353.5, GU182355.5, FAUP1, SDCCAG8,
IGHV3-25, CT47A10, CT47A2, CT47A3, CT47A4, CT47A5, CT47A8, CT47A9, FAM197Y1P, MTND6P1, DEFA7P, RP11-760D2.9, IGKV1D-32, IGKV2D-19, RP11-809F4.4, CELA2A, IGKV2-19, GU182360.3, IGHVII-53-1, RP4-655C5.7, TRAV7, PRR23C, IGHVII-22-1, IGHVII-62-1, RPS6P22,
RP11-536C10.9, IGHVII-49-1, RP11-548K12.13, RP11-359P14.3, IGHVIII-25-1, MTND4LP21, DLGAP5P1, EEF1B2P6, IGHVII-26-2, RP6-166C19.16, RP11-510N19.2, GU182351.6, RP11-467N20.6, IGHVIII-47-1, RP11-417P24.1, UBDP1, IGHVII-15-1, IGHVIII-67-3, IGLV10-67, RP11-24P24.1, GU182339.12, GU182347.12, RP11-373F14.1, AB019438.66, AC005042.1,
AC006499.9, AC008622.1, AC008641.1, AC010154.2, AC011380.1, AC012363.1, AC016734.1, AC018902.1, AC022210.1, AC026449.1, AC055866.1, AC063956.1, AC063956.2, AC069499.1, AC073130.2, AC087651.1, AC098784.1, AC104581.1, AC105009.1, AC126407.1, AL049872.1, AL135842.1, AL138751.1, AL158839.1, AL162426.1,
AL356135.1, AP000350.8, AP001888.1, CDY19P, CH17-184J24.2, CH17-223I5.7, CR759815.1, CR847794.1, CTD-3216D2.4, DNAJC19P2, GU182339.6, GU182343.5, GU182351.11, GU182354.3, GU182354.5, GU182358.3, IGHD1-1, IGHD1-14, IGHD1-20, IGHD1-26, IGHD1-7, IGHD1OR15-1A, IGHD1OR15-1B, IGHD2-21, IGHD3-16,
IGHD4-11, IGHD4-17, IGHD4-23, IGHD4-4, IGHD4OR15-4A, IGHD4OR15-4B, IGHD5-12, IGHD5-18, IGHD5-24, IGHD5-5, IGHD5OR15-5A, IGHD5OR15-5B, IGHD6-13, IGHD6-19, IGHD6-25, IGHD6-6, IGHD7-27, IGHJ1P, IGHV1OR16-2, IGHVII-40-1, IGHVIII-22-2, IGLV3-30, KRT18P53, KRTAP9-10P, LL22NC03-23C6.15,
MTCYBP6, MTND4LP25, NMTRS-TGA3-1, OFD1P13Y, REXO1L9P, RP1-66C13.2, RP11-1437A8.7, RP11-145M9.2, RP11-147B8.3, RP11-157B13.10, RP11-17E15.1, RP11-23E10.7, RP11-324E6.8, RP11-366N18.5, RP11-42I10.3, RP11-435I10.6, RP11-441G8.1, RP11-467N20.8, RP11-468N14.3, RP11-468N14.8, RP11-536P16.3, RP11-564H18.1, RP11-630H24.3, RP11-932O9.3, RP5-1174J21.1

Transcription factor: ZNF846 (zinc finger protein 846)
